Organism: Homo sapiens
Source: MSigDB 2026.2.Hs, GO biological process

Members (23):
ADGRV1, ANKRD24, ATP8B1, CLRN2, GABRA5, GABRB2, GABRB3, GRXCR1, IFT88, KCNQ1, MYO3B, OTOGL, PAFAH1B1, PDZD7, PLS1, REST, SLC4A7, SOD1, STRC, TPRN, TSKU, USH1C, WHRN

Set: GOBP_INNER_EAR_RECEPTOR_CELL_DEVELOPMENT
inner ear receptor cell development
Exact source: GO:0060119
